Organism: Aspergillus nidulans FGSC A4
Source: Gene Ontology annotations
Aspect: biological process
Evidence codes: IBA biological aspect of ancestor

Genes annotated directly (1):
- snf4 (AMP-activated serine/threonine-protein kinase regulatory subunit SNF4): involved in, IBA

GO term: regulation of glycolytic process
Any process that modulates the frequency, rate or extent of glycolysis.
Identifier: GO:0006110
Synonyms: regulation of glycolysis involved in cellular glucose homeostasis
Parent terms: is a regulation of purine nucleotide catabolic process; is a regulation of generation of precursor metabolites and energy; is a regulation of carbohydrate catabolic process; is a regulation of ATP metabolic process
Regulates: regulates glycolytic process
